Organism: Saccharomyces cerevisiae S288C
Source: Gene Ontology annotations
Aspect: biological process
Evidence codes: IEA electronic annotation; IGI genetic interaction; IMP mutant phenotype

Genes annotated directly (7):
- ATX2 (Mn(2+) transporter ATX2): involved in, IEA
- COT1 (metal cation transporter COT1): involved in, IGI with ZRC1 PMID:8058041
- FET4 (Fet4p): involved in, IGI with ZRT1 PMID:12095998; IGI with ZRT2 PMID:12095998; IMP PMID:12095998
- MSC2 (metal cation transporter MSC2): involved in, IMP PMID:15277543; IEA
- YKE4 (Zn(2+) transporter YKE4): involved in, IMP PMID:16760462
- ZRG17 (Zn(2+) transporter ZRG17): involved in, IMP PMID:10978274; IGI with MSC2 PMID:15961382; IMP PMID:15961382
- ZRT3 (Zn(2+) transporter ZRT3): involved in, IMP PMID:10856230

Further genes annotated to more specific terms (3):
ZRT1 ZRC1 ZRT2

GO term: zinc ion transport
The directed movement of zinc (Zn II) ions into, out of or within a cell, or between cells, by means of some agent such as a transporter or pore.
Identifier: GO:0006829
Synonyms: zinc II ion transport; zinc transport
Parent terms: is a transition metal ion transport
Child terms with annotated genes: zinc ion transmembrane transport (8)
